Gene set: PMC7532671-thnov10p10957s2.xlsx-Table S6A-Table S6A Differentially Expressed Genes DEGs In DDX5 KD Versus WT Cells AR
Species: Homo sapiens
Database: Enrichr library Rummagene transcription factors
Study: PMC7532671
Set type: gene sets mined from supplementary tables of open-access papers
Resource: https://rummagene.com/

Genes (844):
A1BG, AADAC, ABCA5, ABCC3, ABRACL, ACAD11, ACOT1, ACOT11, ACOT2, ACSL1, ACSL3, ACSM2A, ACSM2B, ACSM3, ACSS2, ACY1, ACY3, ADAMTS4, ADAMTSL2, ADAP2, ADGRG3, ADORA2A, ADORA2B, AFAP1, AGPAT2,
AGR2, AGXT, AKR1B10, AKR1B15, AKR1D1, ALDH1A1, ALDH1L1, ALDH3A1, ALDH3B1, ALDH6A1, ALDH8A1, ALDOC, AMPD3, AMT, ANKRD1, ANXA3, AP1M2, APBB1IP, APOA1, APOC3, APOH, AQP11, AREG, ARG2, ARHGAP40,
ARHGAP42, ARL8A, ARNT2, ARRB1, ARSI, ASAH2, ASIC1, ASPDH, ASPNAT, ASS1, ATAD3A, ATAD3B, ATAD3C, ATF3, ATG16L2, ATOH8, ATP10A, ATP2B2, ATP8B2, AUNIP, AXL, B3GNT3, B4GALNT4, BAAT, BAIAP2,
BATF, BCAM, BDH1, BEX3, BHLHE40, BHMT2, BICDL1, BIK, BLVRB, BMERB1, BMP6, BPHL, BPIFB1, BPIFB2, BSPRY, C3, C6, C8A, C8B, CA13, CA9, CACNA2D4, CACNB4, CACNG4, CADM1,
CALML4, CAP2, CAPN12, CARD9, CAT, CBARP, CBLC, CCDC183, CCDC24, CCDC68, CCL20, CCN2, CCNJL, CD24, CD36, CD9, CDA, CDC42BPG, CDH1, CDH2, CDHR5, CDO1, CEACAM19, CERS1, CHADL,
CHST15, CHST9, CHSY3, CIDEB, CIDEC, CITED2, CITED4, CKB, CLDN11, CLDN19, CLDN3, CLIC3, CNNM1, COBL, COLGALT2, COMP, CORO1A, COTL1, CPED1, CPVL, CPZ, CRACD, CREB3L3, CRIP1, CRLF1,
CRYAB, CRYL1, CRYM, CSF1, CTSE, CTU2, CTXN1, CTXND1, CYP19A1, CYP21A1P, CYP21A2, CYP24A1, CYP2J2, CYP4F3, CYP7A1, DDC, DDR1, DEFB1, DENND6B, DEPP1, DEPTOR, DGAT1, DGKA, DIO1, DLK1,
DLX2, DMKN, DMTN, DNAJB4, DNAJC12, DNASE1, DOP1A, DPYSL4, DRAM1, DTNA, DUSP5, DUSP6, DUSP8, DYSF, ECI2, EEF1A2, EEPD1, EFCAB12, EFNB1, EHHADH, EID1, EID2B, EIF5A2, ELF3, ELF5,
ELFN1, ELK3, ELOVL2, EMILIN1, EMP3, EMX1, ENPEP, ENPP2, ENPP7, ENTPD5, EPCAM, EPHA1, EPHA2, EPHX2, EPO, EPOP, ERBB3, ERICH4, ERN1, ESPN, ETNK2, ETNPPL, F12, FAAH, FABP1,
FADS2, FAM110C, FAM156A, FAM156B, FAM171A2, FAM20A, FAM234B, FAM3B, FAM43A, FAXDC2, FBLN5, FBXL16, FBXO6, FBXW8, FCGRT, FERMT2, FGD4, FHIP1A, FHL3, FILIP1L, FLT3LG, FMNL1, FOS, FOXC1, FRRS1,
FST, FUT8, FXYD1, FXYD3, FYN, FZD7, G6PC1, G6PD, GAL3ST1, GALNT6, GAS6, GAS7, GATA6, GCHFR, GCKR, GCNT2, GDPD3, GGT5, GIPC2, GLIPR1, GLOD5, GNMT, GPR3, GPSM1, GRB10,
GRB14, GREM1, GSTA1, GSTA2, GSTA3, GSTA5, GSTT1, GTF2IRD2, GTF2IRD2B, H1-4, H2AC20, H2AC4, H2AC8, H2BC13, H3C13, H3C14, H3C15, H3C2, H4C1, H4C11, H4C12, H4C13, H4C14, H4C15, H4C16,
H4C2, H4C3, H4C4, H4C5, H4C6, H4C8, H4C9, HAGHL, HBA1, HBA2, HDAC7, HDHD3, HEPACAM, HEY1, HK1, HK2, HMGCS1, HOXC9, HOXD1, HRC, HRCT1, HSH2D, HSPA1A, HTR1D, ICAM2,
ICAM4, IDNK, IER3, IGDCC3, IGF2, IGFBP1, IGFBP2, IGFBP4, IGFBP6, IGSF1, IHH, IL11, IL15RA, IL17RE, IL1RN, IL22RA1, IMMP1L, IMPA2, INHBB, INHBC, INPP1, IRF2BPL, IRF5, IRX3, ISM1,
ISM2, ITGA1, ITGA2, ITGB2, ITGB4, ITIH4, ITIH5, JAK3, JAM3, JUP, KANK4, KCNJ10, KCNK13, KCTD14, KCTD17, KDF1, KIAA0040, KIF5A, KITLG, KLC4, KLF10, KLF7, KLHDC8B, KLHL13, KLK6,
KNG1, KRT23, KYNU, LACTBL1, LAD1, LAIR1, LAIR2, LAMA3, LAMB3, LCN15, LCN2, LDHD, LDLRAD1, LDLRAD4, LEAP2, LHPP, LIMD2, LIPA, LMTK1, LOX, LOXL4, LPCAT2, LPIN2, LRATD2, LRP4,
LRRC3, LY6D, LY6E, LYNX1, LYNX1-SLURP2, LYVE1, MAB21L4, MAF, MAGEH1, MAML2, MAOA, MAOB, MAP7D2, MAPK12, MAPK8IP2, MAPRE3, MARCKS, MARVELD3, MASP1, MAT1A, MATN3, MB21D2, MBP, MCTP1, METRN,
MFGE8, MFNG, MFSD6, MGST1, MICAL2, MICOS10-NBL1, MISP, MLXIPL, MMP14, MMP3, MMP7, MORN3, MPC1, MPI, MPP7, MPPE1, MRAS, MSANTD3-TMEFF1, MSLN, MSMO1, MSRB3, MSX1, MT1X, MT2A, MTCL2,
MTHFR, MTTP, MUC13, MUC20, MX1, MX2, MYO15B, MYO1A, NAALADL1, NADK2, NAV2, NBL1, NCF2, NCMAP, NCOA3, NDUFC2, NDUFC2-KCTD14, NECTIN3, NEIL1, NEK3, NES, NFAT5, NFATC2, NFE2L3, NGFR,
NKX2-5, NLGN2, NME3, NMNAT3, NMRAL1, NMRK1, NOS2, NOS3, NOXA1, NRARP, NRP1, NRP2, NT5E, NUAK1, NUDT14, NUDT4, NUDT8, NUPR1, NYNRIN, ODAM, OIT3, OLFML1, ONECUT2, ORAI2, OSBP2,
OSMR, OVOL2, P3H3, PAK1, PALM, PALM2AKAP2, PALM3, PAM, PATJ, PCK1, PCSK1N, PCSK5, PCSK9, PCYT1B, PDE4D, PDE9A, PDGFB, PDGFRB, PDIA2, PDLIM4, PDLIM7, PDPR, PDZD7, PDZK1, PDZK1P1,
PECR, PEG10, PEPD, PFKFB4, PGAP3, PGF, PGLYRP2, PHC1, PHLDA2, PIK3AP1, PKLR, PLA2G12B, PLA2G2A, PLEKHG5, PLEKHG6, PLG, PLPPR2, PLXNC1, PLXND1, PNLIPRP2, POFUT4, POLR3G, PORCN, PPL, PPP1R1C,
PPP1R3C, PPP2R2C, PRAP1, PRELID3A, PRF1, PRIMA1, PRKAR1A, PROM1, PRR15L, PRR36, PRR7, PRSS8, PRTG, PSD4, PTGFRN, PTGR1, PTK2B, PTMS, PTPRM, PTPRN2, PYCARD, RAB11FIP1, RAB40A, RAB40AL, RAB40B,
RALGPS1, RAMP1, RASD1, RASSF5, RBBP8NL, RBM24, RBM47, RBMS2, RBP2, RBPMS2, RCOR2, REEP6, RELL2, RENBP, RESF1, REX1BD, RFLNB, RGL3, RGN, RGS10, RHBDD1, RHBG, RHOBTB1, RNF166, RNF24,
RORC, RRAGD, RTL8A, RTL8B, RTL8C, RTN4RL2, RUNX3, S100A1, S100A10, S100A11, S100A14, S100A3, S100A4, SALL2, SAP30, SBK3, SCAMP2, SCGN, SCN1B, SCN9A, SCNN1A, SCYL3, SDC3, SDCBP2, SDK1,
SEC16B, SEL1L3, SELENOH, SEMA6A, SEMA6C, SERF1A, SERF1B, SERPINB1, SERPINC1, SERPINE1, SERPING1, SERPINH1, SETBP1, SFRP4, SFXN3, SH3BGRL, SH3BGRL2, SH3TC1, SHC1, SHISA4, SIAE, SIPA1, SIRPA, SLC12A2, SLC16A13,
SLC16A6, SLC17A2, SLC19A3, SLC1A2, SLC22A7, SLC23A1, SLC25A12, SLC25A45, SLC25A47, SLC27A3, SLC27A5, SLC28A1, SLC2A1, SLC30A3, SLC35G2, SLC37A2, SLC38A4, SLC38A5, SLC39A10, SLC39A5, SLC40A1, SLC41A1, SLC44A2, SLC44A3, SLC45A3,
SLC46A1, SLC51A, SLC51B, SLC5A11, SLC5A9, SLC66A3, SLC6A14, SLC7A6, SLC7A9, SLCO2B1, SLCO4C1, SMAD9, SMARCA2, SMIM24, SMIM3, SMPDL3B, SMTNL2, SNORC, SORBS2, SORD, SOWAHB, SOX6, SPARC, SPATA25, SPECC1,
SPINK1, SPINT1, SPRY1, SPRY2, SPRY4, SPTLC3, SRARP, SRCIN1, SSC4D, SSTR5, ST3GAL2, ST3GAL5, ST6GALNAC6, STAMBPL1, STARD5, STMN3, STOX1, SULF2, SULT1A1, SULT1A2, SULT1A3, SULT1A4, SULT1E1, SUSD2, SUSD3,
SV2A, SYBU, SYDE1, SYNC, SYNE1, SYNE2, SYNPO, TAGLN, TAMALIN, TBKBP1, TBX10, TBX2, TCEAL9, TCIM, TESK2, TEX19, TF, TFF1, TFF3, TFR2, TGFB1, TGFBR3, TGM2, THBS1, TIAM2,
TIE1, TIMP1, TJP3, TKFC, TLDC2, TLE4, TMC4, TMC7, TMEFF1, TMEM117, TMEM132A, TMEM139, TMEM141, TMEM14A, TMEM169, TMEM191B, TMEM191C, TMEM252, TMEM37, TMEM59L, TMPRSS2, TNFSF10, TNFSF14, TNNC2, TNS1,
TPMT, TRAPPC12, TRIM10, TRIM15, TRIM36, TRO, TRPV1, TRPV4, TSKU, TSPAN1, TSPAN14, TSPAN7, TTC39A, TTC39B, TTPA, TTR, TTYH1, TUB, TUBA1A, TUBB2B, TUBB6, TXNDC16, UBD, UBE2E2, UGT1A3,
UGT1A4, UGT1A5, UGT2A3, UGT2B10, UGT2B11, UGT2B15, UGT2B17, UGT2B28, UGT2B4, UGT2B7, UNC13D, UNC5CL, UNC93A, UPK3A, UPP1, UROC1, VAMP5, VAMP8, VAX2, VCAN, VGF, VMAC, VPS37D, VSIG2, VSNL1,
VTN, VWA7, WDR35, WDR54, WFIKKN1, WFS1, WIPI1, WNK4, WNT11, WTIP, XPNPEP2, ZDHHC23, ZNF136, ZNF329, ZNF362, ZNF438, ZNF503, ZNF513, ZNF853
